# Currarino triad

Organism: Homo sapiens
Source: Enrichr library Rare Diseases AutoRIF Gene Lists
Set type: genes associated with a disease
Resource: https://amp.pharm.mssm.edu/geneshot/

Genes (18):
FMO3, TBL1XR1, SHH, FMO2, SRL, AFP, FMO1, GFAP, AIDA, FMO4, MAK, FES, SCT, ARID5A, MNX1, MARCO, DPT, NCAPD3
